Set: PGR
Species: Homo sapiens
Database: Harmonizome dataset JASPAR Predicted Human Transcription Factor Targets 2025
Description: progesterone receptor. This gene encodes a member of the steroid receptor superfamily. The encoded protein mediates the physiological effects of progesterone, which plays a central role in reproductive events associated with the establishment and maintenance of pregnancy. This gene uses two distinct promotors and translation start sites in the first exon to produce two isoforms, A and B. The two isoforms are identical except for the additional 165 amino acids found in the N-terminus of isoform B and mediate their own response genes and physiologic effects with little overlap. [provided by RefSeq, Jan 2011] (NCBI Entrez Gene Database, 5241)
Link: https://ncbi.nlm.nih.gov/gene/5241
Set type: transcription factor
Association: target gene-transcription factor associations predicted using known transcription factor binding site motifs
Measurement: association by computational motif search

Genes (1451):
H3C7, H4C15, HLA-DQB2, RGL4, ZNF547, KRTAP4-8, MMP7, ANKRD44, ZNF835, SLC7A11, KRTAP4-12, PRR20E, FPGT-TNNI3K, CSRP1, FBN2, OR5J2, METTL2B, METTL2A, KRT7, NPRL2, CD207, MAP4K5, AKAP17A, HSFY2, SELENOP,
HMGCR, NT5C1B-RDH14, CYSLTR1, TANK, OR7D4, CYP4F12, TBC1D10A, PROC, POMP, ASDURF, TNFRSF11B, PCDHA5, PCDHA4, CCDC170, SOX17, ATP5PB, RNF215, SLC39A10, EEF1AKMT4-ECE2, PLXNA4, ELL2, MRPL43, ECRG4, WDR49, GNAI1,
SLC35F4, KRTAP12-3, RORC, CD101, FSD2, AGO3, HSD17B1, ABCA4, MOCS2, NLRP5, REG4, SLF1, OR10G9, CHGA, CCDC125, LUM, GPBAR1, DCLRE1B, LCE1A, SLC38A3, OR5T3, ZNF648, CD163L1, TTC23L, CEACAM21,
ZNF354C, TMEM109, OR10A7, CLDN18, REXO5, RBBP5, WWOX, IPO7, FAM181A, IFT56, PTPRU, PPARG, SLC16A12, MPZL2, CPHXL, MAGEA9, BGN, SPRR1B, ZNF510, MPP2, UTP4, GPR45, PRR23D2, TAS2R20, NAT8,
COLEC10, ZDHHC11, RBAK-RBAKDN, GDAP1L1, PNKD, GAL3ST1, FUT9, EDNRA, EPB41L5, ENTREP1, KRTAP4-11, ADGRV1, GFRAL, HSD17B2, ZNF273, ISLR2, ACSL5, WASF2, PITX3, ASXL3, OR10A6, GARIN4, S100PBP, GRM1, RNPEPL1,
POPDC2, WWC1, AKR1C4, EXOSC4, PWP2, TXNDC9, SYNPO2, KRTAP11-1, SLC38A1, WBP2NL, NMUR2, SLC10A6, FAM90A23, FAM90A12, FAM90A11, FAM90A24, FAM90A22, WFDC6, HLA-G, PLS1, PCYT1B, PMS1, BCL2A1, MRPL37, PNLIPRP2,
POLR2C, NPIPB3, NPIPB4, RARB, TREML2, ABCE1, DEFB127, UBXN10, KANSL3, FER1L5, FPR3, FAM110A, KRTAP21-3, PAEP, LASP1, FHAD1, SLC2A12, LYRM1, CYP4A22, MOGAT2, PHAX, HYAL3, NAA80, OR6C4, KRTAP21-1,
KRTAP9-8, CFAP47, MYH4, FAM13B, LCN9, VPS52, RPS18, CHCHD3, SPX, IL13RA2, IFNA21, RGS18, ANTXRL, NPM2, CA9, SQOR, RAB40A, INSL5, PAX5, ARL14, GFRA2, MAP4K2, GLMN, PPM1A, ANKRD30B,
SHQ1, ANP32B, KRTAP19-3, ZNF532, ATP1B2, H2BC4, ADGRL4, ARHGEF18, ZSCAN23, FGA, PCDHGA10, PLAAT3, ANKRD29, PP2D1, PAFAH1B3, DEFB131B, GKAP1, PXDNL, CDX1, CTSV, RAPGEFL1, AKR1C1, FSTL5, OR2B6, PLCXD1,
PHYHD1, OSBPL3, SFI1, WASHC4, ALDH1L2, SERPINE1, ATP2A1, SLN, IRF2-DT, TNIP1, FAM240A, FGF13, PRDX5, MRPS21, MS4A7, MS4A14, FNBP1L, TRIB3, GOLGA1, TRIM26, CLEC19A, EXOC6, CHURC1-FNTB, PARP8, IL12RB2,
SPATA31D4, SPATA31D3, MROH2A, GYS2, CEP63, TMPRSS11A, CAV2, SERPINI2, ANKS4B, AADAC, IL33, CBY3, CALM1, LAIR1, RAG2, SPMIP9, PRR9, LXN, TMEM219, GARIN6, PDE1A, KCNJ18, COA6, AMY1C, AMY1A,
IL36G, PAGE5, HABP2, CPA4, GUCY1B1, GPR17, OR2J3, MT1HL1, ACD, SLC13A1, ACE2, GIPR, ARHGAP5, KRTAP3-1, PELI2, FAM120AOS, OR8D1, ZNF587, CFAP54, MYH13, PLPPR2, GCNT7, PCDH1, PCDHA6, NCDN,
CD300C, KCNF1, SPANXN1, CFHR4, TBC1D23, BPY2C, SPON1, CHMP7, GPR21, NCAPG, XCL2, CYB5R2, DAOA, SPMIP2, OR4C3, KRTAP6-3, DYNLRB2, AGA, LRRC17, TPRX1, MAT1A, BMP4, SLC50A1, RIMBP2, ARMCX4,
TRIM54, SCYGR2, OR5H1, ANGPTL5, TRMT9B, LRRCC1, SLC36A2, OR6C65, ZIM3, CLCF1, NUTM2F, TNFSF8, ALDH1A1, H3-5, HMGXB3, LIPM, CCDC141, ARHGDIB, AP1M1, ARMC10, PKD2L2, PDE6C, FAM186A, CERK, M6PR,
PHLDB2, OR2D3, TAF11L7, KCNN2, CMC4, ZNG1B, STBD1, CYRIB, H3C13, WDR5B, DPP10, GSTT4, CD200R1, SPANXB1, CTIF, MAN2A2, IFT27, CATSPERT, PCDHA11, SLC39A12, LMNTD1, CLIC6, USP50, SNX16, LY96,
SPANXA2, TESPA1, OR8B2, TEX53, DCTN3, CPSF6, TMEM71, GOLT1B, RECQL, HFE, CCNB1IP1, OR52E8, KRTAP4-9, EPHX2, FAM241A, ZNF2, CHST4, ZNF800, TRMT11, CCDC179, CEP15, COX15, DPP7, KRTAP4-6, DNAJC6,
PIK3C2A, USP53, ADH1B, STIM1, ING3, PFKFB1, UCN3, CNTN5, MYZAP, NREP, NME9, LYSMD3, MDFIC2, KRTAP4-5, ZNF474, BTNL8, ISX, OR5A2, SPRR2D, KRTAP9-2, PLA2G5, SPACA4, FAM50B, PARS2, PTER,
PCDHB15, TTLL10, AK8, EDAR, MRPS34, ZNF766, PCGF1, GPR174, RBMY1D, CDHR5, SCGB1A1, KLF18, PPIAL4E, HSD3B1, RGPD1, STAT4, IL16, KLRD1, LILRA6, TSHB, SSBP1, CDC42SE2, DNAJC10, SERPINA2, DCTN5,
PALB2, APOBEC4, CLEC4E, TAAR1, SLC4A4, LRRC72, CLEC12B, CCDC91, SRRM5, SPTBN4, ST3GAL3, LMO3, ATP5F1E, OR10X1, CT45A8, LCK, KANSL2, EIPR1, DMRT1, OR13C9, SEMG2, PITRM1, NME7, BLZF1, SLAMF8,
S100A7A, CD48, ANO1, GALK1, SRSF11, LRRC40, GLB1L2, NFKBIL1, ROCK2, RNASE12, FMO1, OCA2, ATP2B4, EBLN2, ZNF226, SRSF12, CLRN2, MFAP4, TBX15, TNFSF11, NBR1, BRCA1, ERCC3, ZNF217, TAAR6,
TMEM121, SELENOF, TAC1, NBPF19, RERGL, SLC7A8, POLE4, NOPCHAP1, ASB15, SAXO5, FCGR1A, MBD3L5, MBD3L4, NPS, HOXC12, ARMC8, SEL1L2, SERPING1, TES, FASTKD5, ZKSCAN2, ZNF407, CD83, MSTN, KRTAP9-1,
PSMB6, TRIM13, VRTN, ABCD4, AFF1, LRRN3, VAC14, MRLN, HTR3C, OR2B11, CYP8B1, ANKRD40CL, SCN8A, OR5K2, CST9L, ANAPC10, CSTL1, PCDHA9, ARPP19, CMC1, CTBS, EFNA1, GFRA3, ZNF831, POU3F2,
SPATA31A1, SPATA31A7, SPATA31A5, SPATA31A6, ST6GALNAC3, CRNKL1, SLC1A4, PDK4, OR1L6, TRHDE, OGDH, GNB5, TBC1D19, MLPH, TBP, CNGB1, NAV3, DNM3, OAZ3, SHC3, PRND, KCNE4, KRTAP9-4, CRIPTO3, ALPP,
SERF1A, SERF1B, GUCA1C, RNF7, MUCL3, AMPD1, NPSR1, NPHP1, ETS1, KLK14, S1PR1, TTC5, SSX4, TEKTIP1, FAM90A7, RPL10L, CDH15, ATP13A5, CD28, CAPN13, ZNF770, NIPAL4, OR5H6, IL21R, KLHL24,
TOX4, NEDD9, ARTN, OR6C70, CDC14C, PRPS1L1, CFH, STK31, ZNF200, FBXO16, MMP1, MMP2, COPRS, CBLN2, PRSS54, GINS3, SLC49A3, PZP, ARAP1, SEPTIN11, CRY2, TAF6L, VAV1, BOD1L1, PEX3,
CLEC20A, TIGD1, EIF4E2, TIGD4, AS3MT, TAS2R41, CCDC120, OCM2, TAS1R2, EIF2AK3, RPL26L1, KRT31, POTEA, DUXA, ADH1A, MBLAC2, SF3B5, GNG8, TUBA1B, LRRC3, RPS5, VWA5B1, KLRF2, PRAMEF19, PRAMEF18,
PRKCD, SLC24A1, NAGK, RAD23B, TERF2, OR10AG1, STXBP2, A2M, POLK, NRN1, CCL7, RDH16, CLDN19, IL17REL, NOX1, RHOT2, OR4K1, NCR1, PAGE2, MAP3K6, NCCRP1, FBXO9, ZNF311, LMOD2, DCUN1D3,
ERI2, SLAMF1, CDC5L, GDF15, KIR3DL2, PRSS58, RPL5, EYA1, IL32, TM4SF5, IRAK2, RPS19BP1, ATF7IP, GM2A, IL38, CHAC1, LYPLAL1, KCNK2, NRROS, PIGX, AGGF1, DDTL, TBATA, OSBPL6, OR8U1,
KRTAP20-2, PLEKHS1, NXPE3, KRTAP9-9, NSUN3, DHFR2, ZNF677, TSC2, SLC22A14, SHISA4, COMMD8, TRIM49B, TRIM49C, RHAG, MTFP1, BRMS1L, ZNF35, SMIM8, C5AR1, SDR9C7, ZNF83, AREL1, PI15, ZIC3, OR1C1,
SERPINB12, TMEM63B, NEK11, LOC105378220, CYP4B1, SIRT4, SYNDIG1, RNASE3, ZKSCAN4, MAGEB5, OR4C12, UQCC3, GPR88, MZT2B, LIMCH1, SMARCA2, CYTIP, OR7D2, TRIM22, EPCIP, BTNL2, CNOT10, ALG14, PITPNC1, TEX264,
RAD51D, FNDC8, KRT78, CD80, CHUK, GABARAPL1, SOFU1, RIT2, RND3, MMP8, OR2B3, GDF5, CIMIP7, RGPD5, ERVH48-1, DNAAF4, BCHE, KIR3DL3, CCDC50, CNTD1, COA3, SEMA6D, LNX1, COQ4, PTPN20,
PRAMEF11, SPATA46, ZNF229, ATXN3L, ZNF260, BCKDHB, ABCC2, PTGER1, HSFX3, HELT, PTK6, TAOK3, CPNE6, ZNF440, SRGN, DRP2, ACTR3B, SLC22A9, HSFX1, DCD, LRRTM3, POTEF, ZDHHC22, ATP1A4, C1QTNF8,
OR10G3, SGPP2, PIKFYVE, PDE1C, TIPARP, OR4C11, H2AC11, ARMC3, CD109, SCYGR7, TYW1B, SLC6A14, EFCAB8, HNMT, KRABD1, CLEC1B, CCR1, SLC15A5, G6PC2, ARHGAP20, SLFN12L, PCDHA2, WASHC3, OR4K5, SGCE,
KRTAP4-2, TSEN2, ZWINT, TICAM1, LTN1, AAK1, TRIM31, RPL29, TEDDM1, WHAMM, MCMDC2, ENPP2, SCOC, NCKAP5, PILRA, HSD11B1, GJA10, HSFX4, TFAP2E, ABI2, MFSD6, IFT122, HNRNPM, CHRM5, VMA21,
OR5AS1, OR10G7, OR2C3, FABP7, FABP6, RXFP1, OR2T12, ESPNL, PAIP2, KRTAP9-7, PCDHB11, ERLN, CAPN6, PARP9, PGCKA1, KDM3B, STRC, MAGEB6B, DEFA1B, DEFA3, DEFA1, KLKB1, EAPP, VPS26A, RNF144A,
CD79B, KCTD11, OLR1, CHIA, SUMO4, MINK1, KMO, KNL1, ARHGAP11A, VWC2L, SEPTIN3, DEFB114, SBK2, INPP5B, PCDHGA4, PRKG2, MITF, STMND1, CWC27, OR2F2, NADK, CRYBB1, LMNB2, PLEK2, GJA1,
OAT, STRIP2, GRIA4, SUPT16H, TRPV6, COMMD3, SSR2, AMY2B, ATP11B, DCAF4, KRT83, PPIL2, SPANXN4, TREM1, FBXL15, HACD3, GHRL, NDRG4, OR4M2B, SPTLC3, SELL, LPO, USP17L4, DEFB136, OR1B1,
WDR12, XAGE5, PRR5-ARHGAP8, KIFBP, GABRB3, KRT85, PTTG2, SPMIP6, HPGDS, CCL15, MRAS, GRIK5, KPLCE, LBHD2, GOLGB1, TMEM62, ARHGAP18, PGBD1, CELF1, SLC17A4, PATE3, SHISAL2B, LCE2C, OR8A1, ISG20,
MARCHF10, ARL4D, FILIP1L, WDR19, PNPLA6, BNIP5, GTF3C6, TRPM6, SAYSD1, ADGRE1, KCNJ1, GOLM2, OR4F3, PLPP6, CLEC2D, CYP4F3, GPR34, MAGEB18, PPP2R2B, PCDHGB2, GNPNAT1, EPN1, BPIFB4, HAL, CENPE,
H2BC12, GALNT5, SNAI2, H1-5, OR4A15, RNASE2, ABCA12, ZNF772, CD68, SPINK14, PDIA5, NAA15, SPATA13, UBL7, KRTAP19-2, SLC9A5, MERTK, PCM1, CFHR3, TDRD12, LRIF1, CFTR, AGTRAP, PARVG, OR9A2,
OR2T27, OR52M1, OR51G2, LRRIQ4, HEBP1, OR1S1, PBLD, TAX1BP1, UBE2H, PHB1, RNF123, FRMD6, STARD5, ALG10B, RPSA, SAA2, MYH6, BBOX1, MRRF, RBM18, SWT1, FBXO10, TREML1, NFIB, INTS8,
PKN3, MARCHF2, ERCC5, KRTAP10-8, PCDH18, LPA, EHF, SYMPK, DEFB131A, TRIM49D2, OR4F29, OR4F21, OR4F16, OR2T4, SAMD3, TMEM200A, IKZF1, SYVN1, TSPAN33, DNAL1, ADH7, APBB2, KRTAP9-6, MRPS33, ZPBP,
RPS6KA2, PADI4, TDRKH, LRRC34, CHMP1B, ZNF595, CLDN14, NUSAP1, CD53, DIPK1A, HLA-F, CER1, MACROH2A2, BMPR1B, BTRC, NAGA, MMP26, KLRB1, DMTF1, PRRT3, RNPC3, SGK3, TTC39C, FRY, PPP1R2B,
COMP, CCL3, CHPT1, ARID2, MANBAL, LRRC30, PDLIM2, GBP4, MAPRE1, OTOR, SDF2, SUPT6H, CARD14, HRCT1, ARRDC4, ESCO2, SPRR4, OR51E2, OR51C1, MROH5, VCF1, SLC2A7, MRPS35, TMEM106B, PRR15L,
TGFBR1, FAM209A, ST3GAL6, TERF2IP, UPK2, ANAPC16, ACOX3, LIN7C, ETV2, CA13, PCDHGA1, NBPF4, CLDN24, CD7, FYCO1, CTBP1, PAFAH1B2, CCDC15, MPC1L, FETUB, ZNF479, TCEAL6, USP48, PHF6, RNASE1,
DNAJC7, RTN3, MED30, GNB3, CAPN12, DUSP28, MS4A4A, MARCHF11, PCDHB3, WDR26, CT47C1, CTPS1, CARTPT, RSL24D1, ZNG1A, AMY1B, TXNRD3, SPICP3, CHD1L, FMO5, TTC9C, FAM120A, MPLKIP, SUGCT, PRSS48,
SDHAF1, MECP2, TBXAS1, BPIFB6, KNSTRN, RBM15, DNAAF11, SNRNP70, RABEP2, KLHL42, MANSC4, ISY1-RAB43, ZNF564, TMPRSS5, APOBEC2, UFL1, ZP4, ARMCX2, AKR1B10, MYO1G, NELL1, CTNNA2, NPIPB7, SCG2, KIFAP3,
ITGA9, NSD2, TAF11L6, TAF11L3, TAF11L4, CAPNS2, LRRC10B, MAP3K4, ITLN1, ZNF705A, FBXL22, CTAGE8, STRIT1, TRIM77, FOXD4L5, KPNA2, CACNA2D4, HMBOX1, INTS9, FOXD4L4, FOXD4L3, RHOB, UGT2A1, WARS1, KRT26,
OR6C1, ALPK3, ITGA2, ITIH2, TFAM, ITGA6, SYCP1, WDFY2, MRPL13, MRPL30, LRP10, HYAL4, OR13G1, ZSCAN26, ZFC3H1, COQ3, SOAT1, TNFAIP1, IFT20, P2RY13, OOSP2, WNT7A, MMP12, NMRAL1, GSDMC,
UBD, POLGARF, ATP2C1, SLC22A1, ATG3, LZTS1, NRAS, OR2T5, LOC100996750, ADAMDEC1, SLC25A21, MNAT1, GPR82, KRTAP19-4, HHLA1, RANBP3L, SLC24A5, OXT, ATF3, ALS2, ZMIZ2, ZNF674, TXNL1, WDR7, LYPD8,
ZNF385A, CHRNA2, COPS8, TTC1, ZNF577, MYC, SEC61B, LAMA4, SSTR1, CSNK2A2IP, KRTAP24-1, FNDC3B, PCDHGA12, ARRDC3, SYT14, LCE6A, NXPE1, RPUSD2, EXOC6B, SYNGR1, KRTAP19-5, HORMAD1, SERPINA6, LYN, LOC124905743,
OR13C8, NRDE2, RABGAP1, RAD50, BBS2, C1QTNF5, CETP, TBC1D3G, DUT-AS1, PARM1, ATXN3, SOD3, HJV, TAF11L14, CASP1, RAB39B, EPYC, STX4, HLA-DRA, CDY1B, CDY2B, CYP3A43, RPP21, SCRT1, PRPF38B,
UCHL3, COMMD6, SOX4, GMPS, FMO4, DUS4L, EIF3H, FAM20B, LINC02893, ACTMAP, FAM229A, DEFB107A, TBXA2R, USP18, MAMLD1, HABP4, UGT2B15, OR6N2, RIOK3, GORASP2, ZFP69B, OR10A4, NLRP2B, PTRH2, VAMP4,
JRK, ETV3L, KRTAP4-4, SIAH1, SPMIP8, INKA1, KDM4E, GALNT15, CCDC169-SOHLH2, RAPGEF6, DUT, ZNF816-ZNF321P, ZNF816, RNF31, MUSK, ZNF740, METAP2, SENP8, HINT1, OR51F1, ZNF197, MUC19, METTL18, CRYGC, RNF150,
STX2, PPP1R15B, ZNRD2, EPHX1, ZNF114, CHRFAM7A, ZNF475, TAS2R4, EFCC1, UBE2E3, KHDRBS3, CLEC12A, ARHGEF25, CD300LD, OR51A7, OR4F17, AMDHD2, MBNL2, SPATA31G1, CCAR1, PREX2, SLC18B1, UBE2T, TPD52, B4GALT3,
PCDHGB4, OR2T8, ANKRD37, SEMA3E, NDUFAF5, ESF1, HTN1, KIF4B, FAM174A, KLK10, KIAA1958, LSM5, AVL9, LZTS2, CHGB, DUSP10, RPS28, CAPZA1, MRAP2, SPDYE6, ANXA10, CLIC2, VWDE, KRTAP4-1, CMTR2,
CARD6, KLRC4-KLRK1, FYRD1, HOXC6, TLR8, ESM1, MYH14, SVOP, KRCC1, EXOSC5, SNRPF, RBMY1F, CDK5R1, NEDD1, SEPTIN7, LGALS16, COL14A1, COASY, RAP2B, SEC61G, TXNDC2, PTPRE, ART4, TMEM63C, KRT86,
HDAC7, CALHM3, OR51V1, SEC16B, OR5B21, TRPC1, MLF1, OR11L1, TELO2, PGK2, IFNL4, RFXAP, PTGFR, ELF3, LAMP5, MXRA8, KRTAP5-2, SH3GLB1, PRL, KRTAP29-1, ACSM3, PTGER4, PRPF3, GPR139, GRHL3,
API5
